Gene list: TMEM94-associated congenital heart defect-facial dysmorphism-developmental delay syndrome ORPHA:562569
Species: Homo sapiens
Database: Enrichr library Orphanet Augmented 2021
Set type: genes associated with a disease
Resource: http://www.orphadata.org/

Genes (101):
- ABCA2 (ATP binding cassette subfamily A member 2)
- ACAP3 (ArfGAP with coiled-coil, ankyrin repeat and PH domains 3)
- ANAPC2 (anaphase promoting complex subunit 2)
- ANKRD52 (ankyrin repeat domain 52)
- ANO8 (anoctamin 8)
- ARFGAP1 (ARF GTPase activating protein 1)
- ARHGAP33 (Rho GTPase activating protein 33)
- ATN1 (atrophin 1)
- ATP13A1 (ATPase 13A1)
- ATP13A2 (ATPase cation transporting 13A2)
- ATXN2L (ataxin 2 like)
- BAG6 (BAG cochaperone 6)
- BTBD2 (BTB domain containing 2)
- CABIN1 (calcineurin binding protein 1)
- CC2D1A (coiled-coil and C2 domain containing 1A)
- CHERP (calcium homeostasis endoplasmic reticulum protein)
- CIC (capicua transcriptional repressor)
- CIZ1 (CDKN1A interacting zinc finger protein 1)
- CLASRP (CLK4 associating serine/arginine rich protein)
- CLCN7 (Cl-/H+ antiporter 7)
- CLPTM1 (CLPTM1 regulator of GABA type A receptor forward trafficking)
- CLSTN1 (calsyntenin 1)
- CPSF1 (cleavage and polyadenylation specific factor 1)
- CRTC1 (CREB regulated transcription coactivator 1)
- CUL7 (cullin 7)
- CUL9 (cullin 9)
- DCTN1 (dynactin subunit 1)
- DVL3 (dishevelled segment polarity protein 3)
- EDC4 (enhancer of mRNA decapping 4)
- FAAP100 (FA core complex associated protein 100)
- FHIP2B (FHF complex subunit HOOK interacting protein 2B)
- GIGYF1 (GRB10 interacting GYF protein 1)
- GIT1 (GIT ArfGAP 1)
- GLI4 (GLI family zinc finger 4)
- HCFC1 (host cell factor C1)
- INPP5E (inositol polyphosphate-5-phosphatase E)
- INPPL1 (inositol polyphosphate phosphatase like 1)
- INTS1 (integrator complex subunit 1)
- KAT2A (lysine acetyltransferase 2A)
- KIFC2 (kinesin family member C2)
- KMT2B (lysine methyltransferase 2B)
- LENG8 (leukocyte receptor cluster member 8)
- LZTR1 (leucine zipper like post translational regulator 1)
- MAPK8IP3 (mitogen-activated protein kinase 8 interacting protein 3)
- MED24 (mediator complex subunit 24)
- MINK1 (misshapen like kinase 1)
- MLLT1 (MLLT1 super elongation complex subunit)
- MTA1 (metastasis associated 1)
- NEURL4 (neuralized E3 ubiquitin protein ligase 4)
- NISCH (nischarin)
- NUMA1 (nuclear mitotic apparatus protein 1)
- PACS2 (phosphofurin acidic cluster sorting protein 2)
- PCED1A (PC-esterase domain containing 1A)
- PCNX3 (pecanex 3)
- PI4KA (phosphatidylinositol 4-kinase alpha)
- PIGQ (phosphatidylinositol glycan anchor biosynthesis class Q)
- PIP5K1C (phosphatidylinositol-4-phosphate 5-kinase type 1 gamma)
- PKD1 (polycystin 1, transient receptor potential channel interacting)
- PKD1P1 (polycystin 1, transient receptor potential channel interacting pseudogene 1)
- PNPLA6 (patatin like domain 6, lysophospholipase)
- POLRMT (RNA polymerase mitochondrial)
- PPP1R16A (protein phosphatase 1 regulatory subunit 16A)
- PRKCSH (PRKCSH beta subunit of glucosidase II)
- PRR12 (proline rich 12)
- PRRC2A (proline rich coiled-coil 2A)
- PRRC2B (proline rich coiled-coil 2B)
- PTOV1 (PTOV1 extended AT-hook containing adaptor protein)
- PTPN23 (protein tyrosine phosphatase non-receptor type 23)
- RAB40C (RAB40C, member RAS oncogene family)
- REPIN1 (replication initiator 1)
- REXO1 (RNA exonuclease 1 homolog)
- RFNG (RFNG O-fucosylpeptide 3-beta-N-acetylglucosaminyltransferase)
- RUSF1 (RUS family member 1)
- SBF1 (SET binding factor 1)
- SCAF1 (SR-related CTD associated factor 1)
- SCAP (SREBF chaperone)
- SCRIB (scribble planar cell polarity protein)
- SETD1A (SET domain containing 1A, histone lysine methyltransferase)
- SGSM2 (small G protein signaling modulator 2)
- SH2B1 (SH2B adaptor protein 1)
- SNRNP70 (small nuclear ribonucleoprotein U1 subunit 70)
- SPPL2B (signal peptide peptidase like 2B)
- SREBF2 (sterol regulatory element binding transcription factor 2)
- SRRM2 (serine/arginine repetitive matrix 2)
- SYMPK (symplekin scaffold protein)
- TAB1 (TGF-beta activated kinase 1 (MAP3K7) binding protein 1)
- TAF1C (TATA-box binding protein associated factor, RNA polymerase I subunit C)
- TAOK2 (TAO kinase 2)
- TBC1D9B (TBC1 domain family member 9B)
- TELO2 (telomere maintenance 2)
- TESK1 (testis associated actin remodelling kinase 1)
- TMEM259 (transmembrane protein 259)
- TMEM94 (transmembrane protein 94)
- TSC2 (TSC complex subunit 2)
- TUBGCP6 (tubulin gamma complex component 6)
- WDR6 (WD repeat domain 6)
- WIZ (WIZ zinc finger)
- ZDHHC8 (zDHHC palmitoyltransferase 8)
- ZMIZ2 (zinc finger MIZ-type containing 2)
- ZMYM3 (zinc finger MYM-type containing 3)
- ZNF865 (zinc finger protein 865)
